# rno-miR-325-3p

Organism: Rattus norvegicus
Source: miRDB v6.0
Method: targets predicted by MirTarget, scored from 50 to 100; a score above 80 is most likely real

Predicted targets, score 80 to 90 (275):
Apoa4, Acadm, Zfp574, Gprasp1, Clca5, Cxadr, Nid2, Cited2, Haao, Pdik1l, Gbe1, Rarres1, Ccnt2, Gkap1, Pou2af1, Tspan12, Defb36, Zg16b, Tg, Cldn17, Kmt5b, Bpifb4, Ola1, Klhl23, Csrp1,
Ufc1, Ifitm3, Ahsa2, Adcy6, Oit3, Ppip5k1, Arhgef18, Kcnj11, Lgi4, Abca2, Papss1, Zfp868, Tprn, Inpp5a, Prkab1, Hnrnpr, Chat, Scpep1, Rem2, Pkp1, Tgs1, Lrp3, B3gnt5, Miox, Gkn1,
Ccdc34, Dync1li2, Rbl2, Fahd1, Slc12a2, Nat8f1, Cdca8, Oxsr1, Trappc3, Khdrbs2, Tmed1, Gsta3, Gxylt1, Get3, Gjb6, Grem2, Inpp1, Cabyr, Zmat2, Nav2, Lcp2, Tnrc6b, Upk1a, Cttnbp2, F2,
Unc93b1, Oc90, Tfap2b, Sdc1, Rgs9, Tex47, Crebzf, Bckdhb, Scara5, B3gnt7, Cep57, Serpinb8, Kcnk5, Ythdf2, Scg2, Tpbg, Ntf3, Brox, Pspc1, Emc4, Nova1, Crot, Tsc22d3, Kdm4a, Slc1a3,
Pef1, Cacybp, Tent5c, Fezf2, Eqtn, Stag3, Arhgap1, Aqp2, Fbxo9, Tcea1, Tuba1c, Armcx1, Folr2, Lamtor5, Ak2, Prodh1, Fabp3, Sh2d1a, Slc25a26, Esm1, C1qtnf12, Arnt2, Eif4g2, Senp7, Rab33b,
Hnrnpl, Zfp93, Plekhh1, Cldn4, Gpr37, Dennd2b, Tmem185a, H2az1, C8h11orf87, Smim3, Slc2a9, Virma, C1qtnf4, Ggps1, Acp5, Nucb2, Ehd4, Gpr137, Reps1, Igbp1b, Gmcl1, Spag6l, Ctnnal1, Hnrnpc, Polr3d,
Cdc42se2, Frmd6, Hirip3, Tril, Arl8b, Pds5b, Adamts12, Syngr3, Ptp4a1, Papss2, Impact, Hnrnpul1, Gnb4, Coq8a, Gsk3a, Ptprr, Gfm2, Clspn, Smurf1, Ybx3, Gemin4, Mbnl3, Hars1, Gabbr1, Slc22a8,
Atp5f1c, Rps27l, Nfyc, Katnbl1, Zcchc12, Map3k3, Slc22a17, Cdc42bpb, Prmt2, Ccnb1, Cma1, Twf1, Tmprss7, Mcl1, Scgb1c1, Emx2, Morn1, Nedd8, Psme1, Arap2, Plekha4, Atp1a2, Lrrc56, Ccdc62, Katnip,
Sbds, Spcs2, Foxo4, Nup153, Bles03, Prickle2, Egln3, Dpp4, Abhd8, S100a10, Panx2, Cdca7l, Unc119, Rbm42, Dmrt2, Rasl11b, Hgd, Sytl3, Cldn3, Adgrg2, Ppm1d, Tdrd3, Luc7l3, Rab35, Pcmtd2,
Smc3, Ehmt1, P2ry10b, Rnase3, Pkd2l1, Prl8a9, Hyou1, Radil, Rell2, Gpr158, Krt71, Ralgapa1, Dbil5, Ticam2, Tor1aip2, Hipk4, Prss22, Slitrk6, Sdf2l1, Tubb5, Sesn1, Timm10b, Mrps16, Pacsin2, Tgoln2,
Tmem220, Nus1, C8h11orf52, Mlana, Btbd3, Nr1d2, Mdh2, Nars1, Foxn4, Ada, Glra2, Penk, Stx8, Maip1, Epb41l1, Trib2, Prima1, Adra2b, Rtel1, Irf2bp1, Sema6b, Uck1, Nutf2, Klhl8, Armcx3

Predicted targets, score 90 to 100 (179):
Samm50, 2510039O18Rikl, Arl9, Ubtd1, Setd5, Cgnl1, Kcnip1, Zfp672, Slc10a3, Col11a1, Map1a, Cxcr3, Stk25, Pnpt1, Arl6, Igsf11, Xpa, Khdrbs1, Mrps25, Lipa, Morf4l1, Klk11, Trex2, H1f8, Echdc1,
Zdhhc6, Snn, Ntsr2, Wdr47, Nkx6-2, Bora, Usp47, Dnai7, Pcca, Zfp385b, Runx2, Dr1, Art3, Rabep2, Ankhd1, Eif4a2, Entrep3, Farsb, Daw1, Bbc3, C5h1orf210, Cherp, RT1-Da, Tmem81, Ecel1,
Scn3b, Lrrn1, Cops8, Laptm4a, Chmp5, Cldn1, Eif2b3, Fcer1a, Prr16, Cmpk1, Rmp64, Slc38a2, Nadk, Pdzrn4, Cdc37l1, Tusc2, Svs5, Usp16, Mtbp, Cpm, C14h5orf52, Csn2, Kdm5a, Commd10, Dhx15,
Ptprm, F8, Pax9, Dars1, Inpp5e, Ppp1r27, Prss35, Upf3b, Vcf1, Adgrb1, Ccdc77, Inppl1, Ift43, Postn, Ppp4r2, Krt19, Tm6sf1, Gpr155, Abcd2, Ube2d3, Ccng1, Ppp1r21, Igf2r, Eeig2, Vma12,
Mark4, Clu, Serpinb5, Fga, Ddx5, Lmcd1, Dmrt3, Cpvl, Ctsh, Lnx1, Hdac2, Hpgd, Septin2, Serpina9, Dennd1a, Fzd8, Psmg2, Fam241b, Atp1b4, Map3k4, Lyrm2, Ctxn2, Plcb1, Cabs1, Efl1,
Matr3, Fgg, Sra1, Agxt, Pdcd10, Vim, Gapdh, Drc12, Synj2bp, Lrrtm4, Herpud1, Ift74, Fbxo34, Usp33, Ppfia1, Srf, Npc1, Pacs1, Slc12a4, Cyb561, Srsf6, Atp8b1, Lima1, Tspan3, Supt5h,
Cldn2, Aplp2, Snai1, Kif20b, Dll4, Hoxd13, Foxk2, Sun1, Tesk1, Naa15, Ap3m1, Dpyd, Pdgfra, Tsc22d1, Igf1, Cd53, Sec24d, Rag2, Tefm, Ehbp1, Rmdn2, Kcnb2, Cat, Il22ra2, Slc39a4,
Efna4, Brinp3, Spink8, Lig1

Transcript models since retired from RefSeq, score 80 or more (1):
- NM_001105789
